Organism: Homo sapiens
Source: Harmonizome dataset DisGeNET Gene-Disease Associations
Set type: disease
Association: gene-disease associations curated from genetic association studies
Measurement: genetic association by data aggregation from genome-wide association and other genetic association studies

Genes (190):
GPT, PADI4, IL15, MFN2, UCP1, DSPP, LGALS3, MPO, HLA-DRA, OCLN, HHIP, BEST1, SERPINE1, DMD, IGF2, AGT, HNF1A, DBP, CABIN1, GLP1R, MTMR9, NRG4, GCK, DPP4, SCGN,
HAMP, EHMT1, METRNL, SPP1, PTPRN2, SLCO1B1, RBP4, INS, GIP, SIRT3, CHI3L1, TNFRSF11B, VEGFA, TCF7L2, CRP, ERFE, EDN1, TPM3, C1QTNF5, LOC102723407, TLR9, SPR, IL33, APP, CD40LG,
MSTN, MVD, CDKN2A, THBS4, SRGN, GAD1, MAPK8, RELB, GDF10, MTNR1B, AMBRA1, FBN1, CILP2, NOTCH4, CLOCK, INTS3, BDNF, CRHR1, BMP4, UCP3, PCSK9, BGLAP, EIF2AK3, HNF4A, LINC02210-CRHR1,
PTRH1, FFAR1, TNF, UCP2, DHX40, STAP2, MMP8, NR5A1, SHBG, RETN, CCL5, CALCR, AFM, SREBF1, SLC30A10, ADA, F3, SLC30A8, ANGPTL8, ACTB, CD36, DACH1, KIFBP, PYY, TTN,
YKT6, PPARGC1A, SIRT6, APPL1, CP, SLC5A2, ANGPTL3, MGP, GDF15, CETP, IGF2BP2, AMY2A, ZGLP1, IGF1, SLC4A8, SPX, MANF, SNU13, IFNG, FANCA, PTH, AZGP1, TLR2, GCG, PNPLA3,
IDE, TLR4, MET, TNFSF11, UMOD, PTRH2, FST, MLXIPL, HIF1A, TGFB1, HRAS, DLK1, AHSG, FTO, LPA, MBL2, PGC, IL18, NOG, CAT, PRL, SLC2A1, TBC1D4, SLC2A4, HGF,
CAPNS1, NHS, PPARG, PNPLA8, LILRB1, IL4, KCNJ11, SFRP5, RTN4R, SLC18A2, ADIPOQ, CXCL10, CAD, XBP1, CD68, SNAP47, PNPLA2, AGTR1, HSPA5, IAPP, SOAT1, IL6, SOST, SLC17A5, MAP6,
AHR, VWF, CXCL12, ATF6, CPD, FGF23, PDK1, SLC4A2, ABO, ADAMTS13, IL22, CALCA, GAD2, ALB, CDKAL1

Set: Prediabetes Syndrome
Link: https://www.disgenet.org/browser/0/1/0/C0362046
